GO0070328 triglyceride homeostasis
Homo sapiens, miEAA, miRWalk GO mature

microRNAs (27):
- hsa-let-7b-5p
- hsa-miR-1-3p
- hsa-miR-124-3p
- hsa-miR-138-5p
- hsa-miR-148b-3p
- hsa-miR-155-5p
- hsa-miR-185-5p
- hsa-miR-18a-3p
- hsa-miR-197-3p
- hsa-miR-223-3p
- hsa-miR-24-3p
- hsa-miR-29a-3p
- hsa-miR-324-5p
- hsa-miR-335-5p
- hsa-miR-34a-5p
- hsa-miR-34b-5p
- hsa-miR-34c-5p
- hsa-miR-449a
- hsa-miR-613
- hsa-miR-615-3p
- hsa-miR-629-5p
- hsa-miR-765
- hsa-miR-766-3p
- hsa-miR-877-3p
- hsa-miR-9-5p
- hsa-miR-92a-3p
- hsa-miR-96-5p
